Organism: Homo sapiens
Source: Gene Ontology annotations
Aspect: biological process
Evidence codes: ISS sequence or structural similarity; NAS non-traceable author statement

Genes annotated directly (4):
- IL7R (interleukin 7 receptor): involved in, NAS PMID:31745336
- FLT3 (fms related receptor tyrosine kinase 3): involved in, ISS
- IL2RG (interleukin 2 receptor subunit gamma): involved in, NAS PMID:31745336
- IL7 (interleukin 7): involved in, NAS PMID:31745336

Complexes and other annotated entities (2):
- Interleukin-7 mIL7R-IL2RG receptor-ligand signalling complex: involved in, NAS PMID:31745336
- Interleukin-7 sIL7RA-IL2RG receptor-ligand potentiating complex: involved in, NAS PMID:31745336

Further genes annotated to more specific terms (62):
AIM2 AKT1 ANXA1 BTK CAMLG DOCK10 DOCK11 FADD FAS FOXN1 FOXP3 GAPT GPR15LG GPR183 HCAR2 HMGB1 IL6 JAK3 LGALS2 LTA LTB LTBR LYN MEF2C MIR17HG
MPL MTHFD1 NCKAP1L PACS1 PDE4B PMAIP1 PPP2CA PPP2R1A PSMA1 PSMA2 PSMA3 PSMA4 PSMA5 PSMA6 PSMA7 PSMB1 PSMB10 PSMB11 PSMB2 PSMB3 PSMB4 PSMB8 PSMB9 RIPK3 SH2B3
SIT1 SIVA1 SLC15A4 TNFAIP3 TNFRSF13B TNFSF13 TNFSF13B TNFSF14 TRAF3IP2 WDR37 XKR8 ZC3H8

GO term: leukocyte homeostasis
The process of regulating the proliferation and elimination of cells of the immune system such that the total number of cells of a particular cell type within a whole or part of an organism is stable over time in the absence of an outside stimulus.
Identifier: GO:0001776
Synonyms: immune cell homeostasis; leucocyte homeostasis
Parent terms: is a immune system process; is a homeostasis of number of cells
Child terms with annotated genes: neutrophil homeostasis (10); lymphocyte homeostasis (47); mast cell homeostasis (1); monocyte homeostasis (2); dendritic cell homeostasis (4); eosinophil homeostasis (3); basophil homeostasis (1)
